Organism: Homo sapiens
Source: Harmonizome dataset Pathway Commons Protein-Protein Interactions
Set type: interacting protein
Association: protein-protein associations from low-throughput or high-throughput protein-protein interaction data
Measurement: association by data aggregation

Genes (128):
- ALB (albumin)
- NPHS1 (NPHS1 adhesion molecule, nephrin)
- OR2T6 (olfactory receptor family 2 subfamily T member 6)
- APOA2 (apolipoprotein A2)
- CROT (carnitine O-octanoyltransferase)
- LDB3 (LIM domain binding 3)
- RESF1 (retroelement silencing factor 1)
- IGKC (immunoglobulin kappa constant)
- ITGB5 (integrin subunit beta 5)
- PPBP (pro-platelet basic protein)
- KRT6B (keratin 6B)
- ADRA1B (adrenoceptor alpha 1B)
- APOE (apolipoprotein E)
- CEP44 (centrosomal protein 44)
- DERL1 (derlin 1)
- TIAM1 (TIAM Rac1 associated GEF 1)
- KRT14 (keratin 14)
- SACS (sacsin molecular chaperone)
- PLA2G4F (phospholipase A2 group IVF)
- KLK3 (kallikrein related peptidase 3)
- ETF1 (eukaryotic translation termination factor 1)
- ITIH1 (inter-alpha-trypsin inhibitor heavy chain 1)
- GCN1 (GCN1 activator of EIF2AK4)
- THRAP3 (thyroid hormone receptor associated protein 3)
- PRSS3 (serine protease 3)
- PEG3 (paternally expressed 3)
- ZNF292 (zinc finger protein 292)
- SCN5A (sodium voltage-gated channel alpha subunit 5)
- CRB1 (crumbs cell polarity complex component 1)
- APOA4 (apolipoprotein A4)
- OR8D2 (olfactory receptor family 8 subfamily D member 2)
- GABBR1 (gamma-aminobutyric acid type B receptor subunit 1)
- C4A (complement C4A (Chido/Rodgers blood group))
- CAMTA1 (calmodulin binding transcription activator 1)
- ST13 (ST13 Hsp70 interacting protein)
- KRT5 (keratin 5)
- CST3 (cystatin C)
- KRT6A (keratin 6A)
- ITGA2 (integrin subunit alpha 2)
- KRT10 (keratin 10)
- KRT1 (keratin 1)
- SERPING1 (serpin family G member 1)
- PRSS3P2 (PRSS3 pseudogene 2)
- PLAG1 (PLAG1 zinc finger)
- GJC2 (gap junction protein gamma 2)
- DICER1 (dicer 1, ribonuclease III)
- JARID2 (jumonji and AT-rich interaction domain containing 2)
- DMD (dystrophin)
- SORBS3 (sorbin and SH3 domain containing 3)
- KIAA0232 (KIAA0232)
- TSC22D1 (TSC22 domain family member 1)
- ZNF232 (zinc finger protein 232)
- CABLES1 (Cdk5 and Abl enzyme substrate 1)
- SLC25A13 (solute carrier family 25 member 13)
- TTR (transthyretin)
- DGKG (diacylglycerol kinase gamma)
- HP (haptoglobin)
- GRAP2 (GRB2 related adaptor protein 2)
- IGHG1 (immunoglobulin heavy constant gamma 1 (G1m marker))
- APOC2 (apolipoprotein C2)
- SLC9A8 (solute carrier family 9 member A8)
- CDC45 (cell division cycle 45)
- PDE4B (phosphodiesterase 4B)
- MYL4 (myosin light chain 4)
- AHSG (alpha 2-HS glycoprotein)
- SH3BP5 (SH3 domain binding protein 5)
- KRT9 (keratin 9)
- FGA (fibrinogen alpha chain)
- SCAF1 (SR-related CTD associated factor 1)
- GFAP (glial fibrillary acidic protein)
- PALB2 (partner and localizer of BRCA2)
- F2 (coagulation factor II, thrombin)
- KRT13 (keratin 13)
- RLF (RLF zinc finger)
- DCD (dermcidin)
- TRAPPC11 (trafficking protein particle complex subunit 11)
- SLA2 (Src like adaptor 2)
- CNOT1 (CCR4-NOT transcription complex subunit 1)
- QTRT2 (queuine tRNA-ribosyltransferase accessory subunit 2)
- LAT (linker for activation of T cells)
- AP4E1 (adaptor related protein complex 4 subunit epsilon 1)
- KCNMA1 (potassium calcium-activated channel subfamily M alpha 1)
- F7 (coagulation factor VII)
- NCOA3 (nuclear receptor coactivator 3)
- APOA1 (apolipoprotein A1)
- SLC1A5 (solute carrier family 1 member 5)
- RYR2 (ryanodine receptor 2)
- CACNA1I (calcium voltage-gated channel subunit alpha1 I)
- PDZRN4 (PDZ domain containing ring finger 4)
- APOC3 (apolipoprotein C3)
- AGA (aspartylglucosaminidase)
- PCDH1 (protocadherin 1)
- CLCA2 (chloride channel accessory 2)
- ATM (ATM serine/threonine kinase)
- GARIN5B (golgi associated RAB2 interactor family member 5B)
- NLRC4 (NLR family CARD domain containing 4)
- TTPAL (alpha tocopherol transfer protein like)
- CDCP1 (CUB domain containing protein 1)
- AP1M1 (adaptor related protein complex 1 subunit mu 1)
- NRF1 (nuclear respiratory factor 1)
- EXOC6 (exocyst complex component 6)
- CFB (complement factor B)
- MYLK3 (myosin light chain kinase 3)
- PCED1B (PC-esterase domain containing 1B)
- SPAST (spastin)
- TLN2 (talin 2)
- IGDCC4 (immunoglobulin superfamily DCC subclass member 4)
- TTN (titin)
- MIA2 (MIA SH3 domain ER export factor 2)
- OR3A2 (olfactory receptor family 3 subfamily A member 2)
- APOC1 (apolipoprotein C1)
- SPATA31A7 (SPATA31 subfamily A member 7)
- RANBP2 (RAN binding protein 2)
- GSN (gelsolin)
- SETX (senataxin)
- KRT16 (keratin 16)
- CFH (complement factor H)
- FN1 (fibronectin 1)
- HBA2 (hemoglobin subunit alpha 2)
- DDB1 (damage specific DNA binding protein 1)
- PF4V1 (platelet factor 4 variant 1)
- SGO2 (shugoshin 2)
- AMPD3 (adenosine monophosphate deaminase 3)
- OBSL1 (obscurin like cytoskeletal adaptor 1)
- RANBP3 (RAN binding protein 3)
- HPX (hemopexin)
- PHC3 (polyhomeotic homolog 3)
- CFD (complement factor D)

Gene list: CHKB
choline kinase beta. Choline kinase (CK) and ethanolamine kinase (EK) catalyze the phosphorylation of choline/ethanolamine to phosphocholine/phosphoethanolamine. This is the first enzyme in the biosynthesis of phosphatidylcholine/phosphatidylethanolamine in all animal cells. The highly purified CKs from mammalian sources and their recombinant gene products have been shown to have EK activity also, indicating that both activities reside on the same protein. The choline kinase-like protein encoded by CHKL belongs to the choline/ethanolamine kinase family; however, its exact function is not known. Read-through transcripts are expressed from this locus that include exons from the downstream CPT1B locus. [provided by RefSeq, Jun 2009] (NCBI Entrez Gene Database, 1120)
Link: http://www.ncbi.nlm.nih.gov/gene/1120
